Nonrheumatic mitral valve disorders
Homo sapiens, Enrichr library PheWeb 2019

Set type: genes mapped to variants associated with a trait
Resource: http://pheweb.sph.umich.edu/

Genes (29):
ABHD5 AP1M1 COA4 COL21A1 DPY19L4 DSCR4 EGFR ESRP1 HOPX IGFBP7 KCNA4 KLF2 LYPD6B MRPL48 MYO3A NEIL3 PAAF1 PDHA2 PLEKHB1 RAB6A RBFOX1 RP11-404L6.2 SEMA6D SLC32A1 SPRY2
STARD5 TBC1D22A TSPAN9 ZNF385D
